Set: 16288033-Table1
Species: Homo sapiens
Database: Harmonizome dataset GeneSigDB Published Gene Signatures
Study: PMID:16288033
Link: http://genesigdb.org/genesigdb/signaturedetail.jsp?signatureId=16288033-Table1
Set type: PubMedID
Association: gene-PubMedID associations by PubMedID of publication reporting gene signature
Measurement: association by data aggregation

Genes (31):
ADAM12, BDNF, BGN, BMP6, CCL2, CDSN, CETP, CFHR1, CHI3L1, COL15A1, DKK1, FBN2, FGF8, GAL, GPX7, IGFBP2, IGFBP5, IL7, ISG15, PLEKHG5, PSG3, PSG4, PSG9, SECTM1, SERPINB2,
SFRP1, TGFBI, TIMP3, TNFSF12, TNN, WNT1
